Gene list: METHYL PARATHION CTD 00006309
Species: Homo sapiens
Database: Enrichr library DSigDB
Set type: genes related to a drug: targets, kinase assay hits, perturbation signatures and literature links
Resource: http://tanlab.ucdenver.edu/DSigDB/DSigDBv1.0/

Genes (23):
AKR1C2 GSTT1 AR MDM2 VDR ACHE CYP19A1 AHR ESR1 CDKN1A MKI67 CYP3A4 TP53 TDP1 GSTA1 GADD45A LCAT BCHE AKR1C1 ALB CYP1A1 ALDH1A1 THRB
